microRNA set: forebrain regionalization (GO:0021871)
Species: Mus musculus
Database: miEAA, GO Annotations indirect mature

microRNAs (18):
mmu-miR-30e-5p, mmu-miR-669a-3p, mmu-miR-210-3p, mmu-miR-17-5p, mmu-miR-149-5p, mmu-miR-7b-5p, mmu-miR-344e-3p, mmu-miR-669o-3p, mmu-miR-126a-5p, mmu-miR-3966, mmu-miR-1912-3p, mmu-miR-410-3p, mmu-miR-669a-3-3p, mmu-miR-5125, mmu-miR-3072-3p, mmu-miR-344d-3p, mmu-miR-425-5p, mmu-miR-370-3p
